chr18 21825698 21829088
Homo sapiens, miEAA, miRBase Cluster precursor

microRNAs (2):
hsa-mir-1-2, hsa-mir-133a-1
